Relations of Homo sapiens DEXI in MSigDB transcription factor motif sets, through Pathway Commons

DEXI has its expression controlled by ESRRA; FOXO4; HNF1A; SF1; SP1.